Relations of Homo sapiens STXBP5L in curated interaction databases, through Pathway Commons

STXBP5L interacts with ACTG2 (BioGRID) [PMID 25002582]; AFF3 (BioGRID) [PMID 25002582]; CNBP (BioGRID) [PMID 25002582]; CPLX2 (BioGRID) [PMID 25002582]; DYNLL1 (BioGRID) [PMID 25002582]; ETV6 (BioGRID) [PMID 25002582]; F9 (BioGRID) [PMID 25002582]; FABP1 (BioGRID) [PMID 25002582]; FDX1 (BioGRID) [PMID 25002582]; GPC5 (BioGRID) [PMID 25002582]; GPR32 (BioGRID) [PMID 25002582]; GPSM3 (IntAct/BioGRID) [PMID 32296183]; GRM1 (BioGRID) [PMID 25002582]; GRM6 (BioGRID) [PMID 25002582]; GUCY2C (BioGRID) [PMID 25002582]; HBB (BioGRID) [PMID 25002582]; HNRNPL (BioGRID) [PMID 28611215]; HOXB5 (BioGRID) [PMID 25002582]; IDS (BioGRID) [PMID 25002582]; IMPG1 (BioGRID) [PMID 25002582]; ISG20 (BioGRID) [PMID 25002582]; KIF11 (BioGRID) [PMID 25002582]; KPNA2 (BioGRID) [PMID 25002582]; KRT13 (BioGRID) [PMID 25002582]; LAD1 (BioGRID) [PMID 25002582].
STXBP5L interacts with MBLAC1 (BioGRID) [PMID 25002582]; MLANA (BioGRID) [PMID 25002582]; PSMC5 (BioGRID) [PMID 25002582]; RPS26 (BioGRID) [PMID 25002582]; SNAP23 (IntAct) [PMID 26359495]; STX12 (IntAct/BioGRID) [PMID 32296183]; STX19 (IntAct/BioGRID) [PMID 26186194, 28514442, 33961781]; STX2 (IntAct/BioGRID) [PMID 32296183]; SYVN1 (BioGRID) [PMID 25002582]; YTHDF3 (BioGRID) [PMID 25002582].